skeletal system morphogenesis
Xenopus laevis, Gene Ontology annotations

The process in which the anatomical structures of the skeleton are generated and organized.

Identifier: GO:0048705
Synonyms: skeletal morphogenesis
Parent terms: is a animal organ morphogenesis; part of skeletal system development
Child terms with annotated genes: cartilage condensation (1); embryonic skeletal system morphogenesis (2); bone morphogenesis (2)
Aspect: biological process
Evidence codes: IEA electronic annotation

Genes annotated directly (2):
- ankrd11.L (ankyrin repeat domain 11 L homeolog): acts upstream of or within, IEA
- ankrd11.S (ankyrin repeat domain 11 S homeolog): acts upstream of or within, IEA

Further genes annotated to more specific terms (5):
ctnnb1.L mmp13l.L lhx1.L irx5.L sox9.S
